Organism: Homo sapiens
Source: Enrichr library Rummagene transcription factors
Set type: gene sets mined from supplementary tables of open-access papers
Resource: https://rummagene.com/

Genes (21):
RP1L1 TEX10 NR4A3 ZFP36L1 TACR1 ATAD2B BMS1 FLT4 CXCL2 HMGCLL1 CXCL3 MYSM1 CCDC83 SV2C SMTN GADD45B SLC10A6 DAND5 CHMP1B CXCL1 ATL2

Gene list: PMC10363146-41598 2023 38681 MOESM1 ESM.pdf-464-ZEB1 ZEB1
Study: PMC10363146
